Organism: Homo sapiens
Source: miEAA, miRTarBase mature

microRNAs (16):
- hsa-miR-6764-5p
- hsa-miR-4722-3p
- hsa-miR-2276-3p
- hsa-miR-1976
- hsa-miR-1304-3p
- hsa-miR-6741-3p
- hsa-miR-1306-5p
- hsa-miR-1915-3p
- hsa-miR-6727-3p
- hsa-miR-4279
- hsa-miR-6890-3p
- hsa-miR-122-3p
- hsa-miR-4284
- hsa-miR-6840-3p
- hsa-miR-4726-3p
- hsa-miR-6747-3p

microRNA set: APOL1
